histone H3 demethylase activity
Dictyostelium discoideum, Gene Ontology annotations

Catalysis of the removal of a methyl group from a modified lysine residue of the histone H3 protein. This is a dioxygenase reaction that is dependent on Fe(II) and 2-oxoglutarate.

Identifier: GO:0141052
Parent terms: is a histone demethylase activity
Child terms with annotated genes: histone H3K4 demethylase activity (2); histone H3K36 demethylase activity (1)
Aspect: molecular function
Evidence codes: IEA electronic annotation

Genes annotated directly (1):
- rbbB (ARID/BRIGHT DNA binding domain-containing protein): enables, IEA

Further genes annotated to more specific terms (1):
jcdG
